Cell type: Henle_ascending, Kidney
Species: Homo sapiens
Database: singleCellBase
Papers: Single-cell transcriptomes from Human kidneys reveal the cellular identity of renal tumors
Tissue: Kidney

Markers, PMID 30093597 (1):
CLDN16
